snRNA transcription by RNA polymerase II
Danio rerio, Gene Ontology annotations

The synthesis of small nuclear RNA (snRNA) from a DNA template by RNA Polymerase II (Pol II), originating at a Pol II promoter.

Identifier: GO:0042795
Synonyms: snRNA transcription from Pol II promoter; snRNA transcription from RNA polymerase II promoter
Parent terms: is a transcription by RNA polymerase II; is a snRNA transcription
Aspect: biological process
Evidence codes: IBA biological aspect of ancestor

Genes annotated directly: involved in, IBA (4):
si:ch73-61d6.3 ell2 snapc4 ice2
